GO term: response to pH
Species: Rattus norvegicus
Database: Gene Ontology annotations
Description: Any process that results in a change in state or activity of a cell or an organism (in terms of movement, secretion, enzyme production, gene expression, etc.) as a result of a pH stimulus. pH is a measure of the acidity or basicity of an aqueous solution.
Identifier: GO:0009268
Parent terms: is a response to abiotic stimulus
Child terms with annotated genes: response to alkaline pH (6); response to acidic pH (36); cellular response to pH (34)
Aspect: biological process
Evidence codes: IDA direct assay; IEA electronic annotation; IEP expression pattern; ISO sequence orthology

Genes annotated directly (20):
- Sts (steroid sulfatase): involved in, IDA PMID:6586719
- P2rx5 (purinergic receptor P2X 5): involved in, IDA PMID:12237343
- Arsa (arylsulfatase A): involved in, IDA PMID:6137211
- Kcnma1 (potassium calcium-activated channel subfamily M alpha 1): involved in, IDA PMID:12719228
- Tg (thyroglobulin): involved in, IDA PMID:12809172
- Clcnka (chloride voltage-gated channel Ka): involved in, IEP PMID:7814604
- Pam (peptidylglycine alpha-amidating monooxygenase): involved in, IDA PMID:11395514
- Clcn7 (Cl-/H+ antiporter 7): involved in, IDA PMID:11846422
- Gja3 (gap junction protein, alpha 3): involved in, IDA PMID:11889584
- Abcc8 (ATP binding cassette subfamily C member 8): involved in, IDA PMID:15613469
- Hvcn1 (hydrogen voltage-gated channel 1): involved in, IEA; ISO
- Ca2 (carbonic anhydrase 2): involved in, IEP PMID:8141264
- Adgrf2 (adhesion G protein-coupled receptor F2): acts upstream of or within, ISO
- Trpv1 (transient receptor potential cation channel, subfamily V, member 1): acts upstream of or within, IDA PMID:10201375; ISO | involved in, IEP PMID:16191202
- Mafg (MAF bZIP transcription factor G): involved in, IDA PMID:11583919
- Arsb (arylsulfatase B): involved in, IDA PMID:6137211
- Gja1 (gap junction protein, alpha 1): involved in, IDA PMID:14699011; IEA
- Gba1 (glucosylceramidase beta 1): involved in, IDA PMID:15191554
- Ttpa (alpha tocopherol transfer protein): involved in, IDA PMID:14531858
- Allc (allantoicase): acts upstream of or within, ISO

Further genes annotated to more specific terms (45):
Acan, Acer1, Asic1, Asic2, Asic3, Chp1, Ctss, Enpp1, Gh1, Gip, Gna11, Gnaq, Gnas, Gpld1, Gpr151, Gpr31, Gpr4, Gpr65, Gpr68, Hyal1, Icmt, Insrr, Kcne1, Kcnk1, Kcnk18,
Kcnk3, Kcnk4, Kcnk9, Lgmn, Mcoln1, Met, Pcmt1, Pkd1l3, Pkd2l1, Rab11b, Rab11fip5, Scnn1a, Scnn1b, Scnn1g, Serpinf1, Slc4a1, Slc9a1, Src, Sst, Stxbp2
